RP11-755F10.3
Homo sapiens, miEAA, NPInter mature

microRNAs (6):
hsa-miR-1271-3p, hsa-miR-138-2-3p, hsa-miR-182-3p, hsa-miR-485-3p, hsa-miR-6884-5p, hsa-miR-96-5p
